# bag2

Organism: Homo sapiens
Source: Harmonizome dataset GeneRIF Biological Term Annotations
Set type: biological term
Association: gene-biological term associations from literature-supported statements describing functions of genes
Measurement: association by literature curation

BCL2-associated athanogene 2. BAG proteins compete with Hip for binding to the Hsc70/Hsp70 ATPase domain and promote substrate release. All the BAG proteins have an approximately 45-amino acid BAG domain near the C terminus but differ markedly in their N-terminal regions. The predicted BAG2 protein contains 211 amino acids. The BAG domains of BAG1, BAG2, and BAG3 interact specifically with the Hsc70 ATPase domain in vitro and in mammalian cells. All 3 proteins bind with high affinity to the ATPase domain of Hsc70 and inhibit its chaperone activity in a Hip-repressible manner. [provided by RefSeq, Jul 2008] (NCBI Entrez Gene Database, 9532)

Genes (11):
BAG1, BAG2, BAG3, HSPA1A, HSPBP1, HSPH1, MAPKAPK2, PINK1, SIRT3, STUB1, TP53
